Organism: Mus musculus
Source: miEAA, miRWalk GO mature

microRNAs (3):
mmu-miR-122-5p, mmu-miR-124-3p, mmu-miR-15a-5p

microRNA set: GO0060586 multicellular organismal iron ion homeostasis
